KAT2B (lysine acetyltransferase 2B) (part 2 of 2)
Homo sapiens, GTRD 20.06

Method: at least one ChIP-seq meta-cluster of the factor in the promoter, -1000 to +100 bp from the transcription start site

Bound genes, continued:
KDM4A, KDM5B, KDM5C, KDM5D, KDM8, KEAP1, KHDC4, KHDRBS1, KIAA1143, KIAA1191, KIAA1328, KIAA1586, KIF15, KIF18A, KIF27, KIF2C, KIFAP3, KLHDC3, KLHL12, KLHL21, KLHL22, KLK2, KMT2B, KMT2C, KMT2E,
KMT5A, KMT5B, KPNA6, KPTN, KRT8, KRT84, KRT8P43, KRTAP21-1, KRTCAP2, KYAT1, L1CAM-AS1, L3MBTL1, LACTB2-AS1, LAGE3, LAMP1, LAPTM4A, LARP4, LARS1, LBHD1, LCN2, LCORL, LDLR, LDLRAP1, LEKR1, LEMD2,
LETM1, LGR4, LHFPL3, LHFPL5, LIFR-AS1, LIMA1, LIMS1, LIN37, LIN54, LINC-PINT, LINC00052, LINC00302, LINC00426, LINC00620, LINC00870, LINC00933, LINC01089, LINC01132, LINC01134, LINC01144, LINC01227, LINC01275, LINC01353, LINC01366, LINC01409,
LINC01485, LINC01609, LINC01635, LINC01637, LINC01679, LINC01778, LINC01819, LINC01831, LINC01909, LINC01972, LINC02015, LINC02022, LINC02097, LINC02209, LINC02453, LINC02571, LINC02739, LINC02777, LINC02980, LINC02983, LINC02985, LINC03008, LINC03011, LINC03040, LINC03065,
LINC03146, LIPT2, LIPT2-AS1, LIX1L-AS1, LLPH, LLPH-DT, LMBRD2, LMNA, LMNB1, LMNB1-DT, LMO2, LNC-LBCS, LOC100129344, LOC100130357, LOC100506235, LOC101927557, LOC101928782, LOC101929372, LOC101929457, LOC101929566, LOC101929609, LOC102723971, LOC102724323, LOC105369167, LOC105369908,
LOC105372295, LOC105372705, LOC105375070, LOC107984948, LOC107985532, LOC124900372, LOC124900383, LOC124900637, LOC124902629, LOC124902824, LOC124903423, LOC124904553, LOC124904795, LOC124906209, LOC127814295, LOC401703, LOC93429, LONP1, LONP2, LOXL3, LOXL4, LPCAT4, LPGAT1-AS1, LRCH3, LRIF1,
LRIG2, LRP10, LRP3, LRRC37A3, LRRC42, LRRC7, LRRFIP2, LRWD1, LSM4, LSM5, LTAP1, LTBP3, LTBP4, LTN1, LUC7L2, LYL1, LZTS1-AS1, LZTS2, MACC1, MACIR, MAD1L1, MADCAM1, MAGEA12, MAGEB1, MAGOHB,
MAGT1, MAJIN, MAK16, MALAT1, MALSU1, MAMDC2, MAN1B1, MAN1B1-DT, MAN1C1, MAN2C1, MAP1LC3B, MAP2K1, MAP2K5, MAP2K7, MAP3K5, MAP3K7, MAP3K7CL, MAP4, MAP4K1, MAP4K1-AS1, MAP4K3-DT, MAP7, MAP7-AS1, MAPDA, MAPK1,
MAPK13, MAPK7, MAPK8IP3, MAPK8IP3-AS1, MAPKAPK5, MAPKAPK5-AS1, MAPRE2, MAPT, MARCKS, MARK3, MARS1, MAST2, MAST3, MASTL, MATCAP1, MATCAP2, MATK, MATN2, MATR3, MAZ, MBD5, MBD6, MBLAC2, MBOAT7, MCCD1P1,
MCIDAS, MCM3, MCM3AP, MCM4, MCPH1, MCPH1-DT, MCRIP1, MCU, MCUB, MCUR1, MDC1, MDM2, MEA1, MEAF6, MECR, MED10, MED13, MED14, MED15, MED17, MED18, MED23, MED30, MED4, MEF2A,
MEF2C, MEGF8, MEIS1, MEMO1, MERTK, MESP2, METAP1, METAP2, Metazoa_SRP, METTL15, METTL25, METTL5, MEX3C, MFAP1, MFN2, MFSD12, MGAT1, MGAT4EP, MGRN1, MGST3, MICAL1, MICAL3, MICU1, MINK1, MIR153-1,
MIR1538, MIR17HG, MIR1915, MIR3143, MIR3155A, MIR3613, MIR4519, MIR4664, MIR4716, MIR4727, MIR548AL, MIR548AQ, MIR5695, MIR644A, MIR6823, MIR6853, MIR6892, MIR7155, MIR762HG, MIR7974, MIR924HG, MIS18A, MIS18BP1, MITD1, MITF,
MIX23, MKNK2, MKRN1, MKS1, MLH1, MMADHC, MMD, MNS1, MON1A, MORC3, MORN1, MPHOSPH9, MPND, MPP1, MPP2, MPZ, MRNIP, MRNIP-DT, MRPL1, MRPL20, MRPL20-AS1, MRPL22, MRPL30, MRPL39, MRPL4,
MRPL48, MRPL55, MRPL57P1, MRPS12, MRPS14, MRPS17, MRPS2, MRPS27, MRPS33, MRRF, MSH5, MSL2, MSMO1, MSS51, MST1, MSTO1, MT-ATP6, MT-ATP8, MT-CO1, MT-ND2, MT-ND4, MT-TA, MT-TC, MT-TI, MT-TK,
MT-TM, MT-TN, MT-TQ, MT-TS1, MT-TW, MT-TY, MTA2, MTCL1, MTCO2P12, MTCO3P12, MTDH, MTERF1, MTERF4, MTIF2, MTMR12, MTMR4, MTMR9, MTND5P11, MTND6P4, MTOR, MTPAP, MTPN, MTR, MTRES1, MTRF1L,
MTRFR, MTSS1, MTTP, MTX2, MUC4, MUL1, MUS81, MXD4, MYBBP1A, MYG1, MYL4, MYL5, MYL6B, MYLIP, MYMX, MYO15A, MYO15B, MYO18A, MYO19, MYO1E, MYRF, MZT2A, MZT2B, N4BP1, N4BP2L2,
N4BP3, NAA15, NAA20, NABP2, NACC1, NADK2, NAE1, NAIF1, NAP1L4, NAPA, NAPEPLD, NAPG, NARS1, NARS2, NAT10, NAT8, NBN, NBR1, NBR2, NCAPD2P1, NCAPG2, NCBP2, NCBP2AS2, NCKAP1, NCKAP1L,
NCOA2, NCOA4, NCOA6, NCSTN, NDC1, NDE1, NDEL1, NDRG4, NDUFA11, NDUFA9, NDUFAF1, NDUFAF4, NDUFB10, NDUFB11, NDUFB2, NDUFB2-AS1, NDUFB7, NDUFC1, NDUFS7, NDUFV3, NEAT1, NECAB1, NECTIN1, NEIL2, NEK2,
NEK2-DT, NEMP1, NEURL2, NFAT5, NFE2, NFE2L1, NFE2L2, NFIA-AS2, NFIX, NFKB2, NFKBIA, NFKBIB, NFKBIL1, NFU1, NFXL1, NFYC, NGLY1, NHEJ1, NHERF1, NINJ1, NIP7, NIPAL1, NIPSNAP2, NKTR, NLRP3,
NME1, NME1-NME2, NMRAL1, NMT1, NNMT, NOB1, NOC4L, NOL11, NOL3, NOL7, NOL9, NOLC1, NOM1, NOP10, NOP2, NOP53, NOSIP, NOX5, NPAS1, NPAT, NPHP4, NPL, NPPA, NR1D1, NR1D2,
NR1H3, NR2C1, NR2F6, NRDC, NRF1, NRIP3-DT, NRXN2, NSDHL, NSFL1C, NSL1, NSMAF, NSMCE4A, NSUN4, NSUN6, NTHL1, NTPCR, NTRK1, NUBPL, NUCB1, NUDCD2, NUDCD3, NUDT13, NUDT16, NUDT16-DT, NUDT17,
NUDT3, NUDT5, NUDT8, NUDT9, NUF2, NUMA1, NUP133, NUP153, NUP205, NUP35, NUP42, NUP50, NUP50-DT, NUP88, NUP98, NUTM1, NXF1, NXN, NXT1, OAF, OAT, OBSL1, ODAD3, ODC1, ODF1,
ODR4, OGFOD3, OLA1, OPA1, ORC4, ORC5, OSBPL9, OSER1, OSER1-DT, OSGEP, OSGIN1, OST4, OTUD3, OXSM, P2RX4, P2RX6, P3H1, P4HB, PAAF1, PABIR1, PACC1, PAFAH2, PAIP1, PAIP1P1, PARD6B,
PARL, PARN, PARP10, PARP12, PARP14, PARP3, PARS2, PATZ1, PAXBP1, PCBP2, PCCB, PCDH1, PCGF5, PCIF1, PCNA, PCOLCE, PCOLCE-AS1, PCSK1, PCSK9, PCTP, PDAP1, PDE3B, PDE4A, PDE7B-AS1, PDE9A,
PDIA6, PDLIM3, PDS5A, PDXK, PDZK1, PEAK1, PEAR1, PEBP1, PEBP4, PEMT, PEX1, PEX12, PEX3, PFDN1, PFDN4, PFDN4P1, PFDN5, PFDN6, PFKFB2, PFKFB4, PGAP2, PGAP4, PGBD2, PGLS, PGLS-DT,
PGM2, PGM2L1, PHAX, PHB2, PHF19, PHKG1, PHLPP1, PHOSPHO2, PHTF1, PHYH, PI4KA, PIAS4, PIBF1, PIERCE1, PIERCE2, PIEZO1, PIEZO2, PIGB, PIGL, PIGT, PIGW, PIK3C3, PIKFYVE, PIM1, PINK1-AS,
PIR, PITHD1, PITPNC1, PITPNM1, PITX1, PKD1L2, PKD2L2, PKM, PKN1, PKN2, PLA2G6, PLAU, PLCG1, PLD3, PLEKHA5, PLEKHB2, PLEKHG4, PLEKHH1, PLEKHJ1, PLG, PLK1, PLK3, PLS1, PLSCR4, PMFBP1,
PMS2, PMS2CL, PMVK, PNISR, PNKD, PNMT, PNPLA6, PNPLA8, PNRC2, POLA2, POLD2, POLD3, POLE3, POLG, POLG-DT, POLR1A, POLR1G, POLR2E, POLR2J4, POLR3G, POLR3GL, POMGNT2, POMT2, POP1, POP4,
POR, POT1, POU2AF1, POU2F1, POU6F2, PPARA, PPAT, PPFIA4, PPID, PPIH, PPIL6, PPIP5K2, PPM1B, PPM1F, PPM1N, PPME1, PPP1R12B, PPP1R12C, PPP1R13L, PPP1R15B, PPP1R3D, PPP1R3E, PPP1R8, PPP2CB, PPP2R1B,
PPP2R3B, PPP2R5D, PPP2R5E, PPP4R1, PPP6C, PPP6R1, PPP6R3, PPT1, PPWD1, PQBP1, PRAME, PRAME-AS, PRECSIT, PRICKLE4, PRKAB1, PRKCI, PRKCSH, PRKCZ, PRKD2, PRKDC, PRKRIP1, PRLR, PRMT1, PRMT2IP, PRMT3,
PROC, PROCR, PRORSD1P, PRPF40A, PRPF6, PRPF8, PRR11, PRR14L, PRRC1, PRRG2, PRSS8, PSAP, PSD4, PSMA1, PSMA5, PSMB1, PSMB5, PSMB9, PSMC3, PSMC4, PSMC5, PSMC6, PSMD1, PSMD8, PSPH,
PTBP1, PTCD1, PTCD3, PTCH1, PTDSS2, PTER, PTGER1, PTGES, PTGES3P4, PTK7, PTMA, PTP4A2, PTPN11, PTPN23, PTPN23-DT, PTPRF, PTTG1, PUM1, PURB, PUS7L, PWWP3A, PXN, PXN-AS1, PYCR2, PYGO2,
QRSL1, QTMAN, R3HCC1, R3HDM2, R3HDML-AS1, RAB10, RAB11A, RAB1A, RAB2B, RAB30, RAB30-DT, RAB31, RAB32, RAB3IL1, RAB5IF, RABAC1, RABGAP1, RABGGTA, RABGGTB, RABL3, RACGAP1, RACK1, RAD18, RAD23A, RAD9A,
RAD9B, RAG1, RALGDS, RAN, RANBP1, RANBP10, RANBP2, RANBP3, RANBP3-DT, RAP1GAP, RAPGEF1, RARS1, RASGRF1, RASGRP2, RASGRP3, RASSF5, RBAK, RBAK-RBAKDN, RBBP5, RBBP6, RBFOX2, RBIS, RBKS, RBL1, RBM10,
RBM12, RBM15, RBM15B, RBM17, RBM22, RBM3, RBM34, RBM39, RBM45, RBM48, RBM8A, RBPJ, RCN1, RDH14, RECQL5, RELL1, RELT, REPS1, RER1, RERE, RETSAT, REV1, REXO1, REXO2, REXO5,
RFC1, RFC4, RFESD, RFWD3, RFX1, RFX2, RFX2-AS1, RFX5, RFX7, RGL1, RGS14, RGS18, RGS20, RGS5, RHAG, RHBDL1, RHBG, RHOB, RHOBTB3, RHOC, RHOF, RHOG, RHOH, RHOT2, RHPN2,
RIBC1, RIC8A, RIC8B, RIDA, RIF1, RILP, RIPK1, RIT1, RLF, RMDN3, RMND1, RMP24, RN7SK, RN7SKP55, RN7SL132P, RN7SL30P, RN7SL521P, RN7SL559P, RNA5SP146, RNA5SP181, RNA5SP249, RNA5SP344, RNA5SP493, RNASEH1, RNASEH1-DT,
RNASEH2B, RNASEH2C, RND3, RNF123, RNF138, RNF141, RNF166, RNF185, RNF19B, RNF20, RNF207, RNF216, RNF216P1, RNF220, RNF40, RNF41, RNF7, RNGTT, RNPEPL1, RNPS1, RNU1-94P, RNU12, RNU2-7P, RNU4-15P, RNU4-49P,
RNU5A-1, RNU5B-1, RNU5D-1, RNU5E-6P, RNU5F-1, RNU6-75P, RNU6-810P, RNU6-855P, RNU6-911P, RNU6ATAC18P, RNU7-124P, RNU7-25P, RNU7-67P, RNU7-70P, RNY1, RORA-AS1, RPAIN, RPGRIP1L, RPL10AP6, RPL11, RPL13, RPL17, RPL17-C18orf32, RPL22, RPL23,
RPL26L1, RPL26L1-AS1, RPL27, RPL27A, RPL3, RPL31P29, RPL32, RPL34, RPL34-DT, RPL35, RPL35A, RPL36P20, RPL37, RPL37A, RPL37A-DT, RPL38, RPL3P13, RPL41, RPL5, RPL6, RPL7, RPL7AP42, RPL7L1, RPL8, RPL9P12,
RPLP0, RPP14, RPRD1B, RPS10, RPS10-NUDT3, RPS10P2, RPS12, RPS13, RPS14, RPS15, RPS15A, RPS15AP6, RPS16, RPS18, RPS19, RPS20, RPS24, RPS27L, RPS3, RPS3A, RPS4Y1, RPS6, RPS6KA1, RPS6KB2, RPS6KC1,
RPS7, RPS8, RPSA, RPSAP31, RPUSD3, RRAGA, RRAGC, RRAGC-DT, RRP36, RRP9, RRS1, RRS1-DT, RSAD1, RSBN1, RSL24D1, RSPH14, RSPH3, RSRP1, RTCA, RTF2, RTL8A, RTN4IP1, RUBCN, RUSC2, RXRB,
S100A11, S100A4, SACK1D, SAE1, SAFB, SAFB2, SAMD10, SAMD15, SAMD3, SAMD4A, SAMD4B, SAMHD1, SAMSN1, SAP30BP, SAPCD2, SARM1, SARS2, SASS6, SATB2, SBNO1, SCAF1, SCAF11, SCAF8, SCAMP3, SCAND1,
SCARA3, SCARNA2, SCN9A, SCTR-AS1, SCUBE3, SCYL1, SDAD1P1, SDCBP, SDCCAG8, SDE2, SDF2L1, SDHAP1, SDHAP2, SDHD, SDR16C6P, SDSL, SEC13, SEC14L1, SEC22B, SEC22C, SEC61A2, SEC61B, SEC61G, SECISBP2L, SECTM1,
SELENOH, SELENOT, SELENOW, SEMA4B, SEMA4C, SEMA6C, SENP2, SEPHS1, SEPTIN7P13, SEPTIN7P2, SEPTIN9, SERBP1, SERINC3, SERP1, SERPINA11, SERPINB6, SERPINB9, SESN3, SET, SETD4, SETDB2, SF1, SF3A2, SF3A3, SF3B1,
SF3B3, SF3B5, SFI1, SFR1, SGK3, SGO1, SGTA, SH2B1, SH2D2A, SH2D3A, SH2D6, SH3BP2, SH3BP5, SH3BP5L, SH3PXD2A, SH3PXD2B, SH3YL1, SHC4, SHH, SIAH1, SIAH2, SIDT2, SIGIRR, SIL1, SIRT2,
SIRT4, SIRT5, SIRT6, SKA2, SKAP1, SKAP2, SKP2, SLBP, SLC13A3, SLC16A13, SLC19A2, SLC1A4, SLC1A5, SLC20A2, SLC24A1, SLC25A13, SLC25A24, SLC25A25, SLC25A32, SLC25A37, SLC25A4, SLC25A40, SLC25A44, SLC25A45, SLC25A51,
SLC26A2, SLC26A6, SLC27A3, SLC27A5, SLC29A1, SLC2A2, SLC2A4RG, SLC2A9, SLC30A5, SLC30A6, SLC30A6-DT, SLC33A2, SLC35B2, SLC35B4, SLC35E1, SLC35E3, SLC35E4, SLC35F2, SLC37A3, SLC37A4, SLC38A10, SLC39A10, SLC39A11, SLC39A13, SLC39A3,
SLC39A7, SLC39A9, SLC3A2, SLC4A1AP, SLC4A8, SLC5A6, SLC60A1, SLC60A2, SLC60A2-DT, SLC67A1, SLC6A12, SLC6A20, SLC6A9, SLC75A1, SLC7A11, SLC7A6, SLC9A1, SLCO3A1, SLEAR, SLTM, SLU7, SLX4IP, SMAD4, SMARCA4, SMARCD1,
SMARCD2, SMC1A, SMCP, SMDT1, SMG1, SMG1P3, SMG8, SMIM10L2B, SMIM14, SMIM14-DT, SMIM29, SMIM29-AS1, SMIM7, SMPD2, SMPD4, SMPD4BP, SMPD4P1, SMPDL3B, SMYD3, SMYD5, SNAI1, SNAP23, SNF8, SNHG11, SNHG17,
SNHG20, SNHG25, SNHG32, SNHG7, SNIP1, SNORA21, SNORA50C, SNORA57, SNORA7A, SNORD101, SNORD104, SNORD115-22, SNORD13, SNORD14B, SNORD15A, SNORD3J, SNORD43, SNORD45C, SNORD46, SNORD48, SNORD54, SNORD55, SNORD58B, SNORD67, SNORD84,
SNORD95, SNRNP27, SNRNP70, SNRPB, SNRPC, SNRPD1, SNRPD3, SNRPE, SNX14, SNX31, SOCS4, SOCS5, SOCS6, SORT1, SOX2-OT, SPACA6, SPAG9, SPAST, SPATA1, SPC25, SPCS2, SPDYC, SPECC1, SPECC1-DT, SPHK1,
SPNS1, SPRYD4, SRA1, SRBD1, SRCAP, SRD5A3, SREBF2, SREK1IP1, SRGAP3, SRP9, SRRM2, SRRM5, SRSF10, SRSF9, SRXN1, SS18L2, SSBP1, SSNA1, SSR1, SSR4, SSX2IP, ST3GAL5, ST8SIA6-AS1, STAG1, STAG1-DT,
STAP2, STARD10, STARD3NL, STARD6, STAT5B, STAU2, STAU2-AS1, STK11IP, STK16, STK38, STK4, STK4-DT, STMP1, STRA6, STRN, STX16, STX16-NPEPL1, STX3, STX4, STXBP3, SUCLA2, SUGT1P4-STRA6LP, SUGT1P4-STRA6LP-CCDC180, SULT2B1, SUN2,
SUPT16H, SUPT3H, SUPT5H, SUPT7L, SUPV3L1, SURF6, SVIL, SVIL-AS1, SVOPL, SYCE2, SYCE3, SYF2, SYK, SYMPK, SYNJ1, SYNPO2L-AS1, SYS1, SYT5, SYT9-AS1, SYVN1, TAB1, TAB3, TACR1-AS1, TADA3, TAF11,
TAF1D, TAF4, TAF5L, TAF6L, TAGAP-AS1, TANGO6, TAOK3, TAP1, TAP2, TAS1R1, TATDN3, TBATA, TBC1D1, TBC1D12, TBC1D14, TBC1D24, TBC1D25, TBC1D31, TBL1X, TBP, TBX1, TBX19, TCAM1P, TCF12, TCF19,
TCF7L2, TCHP, TDRD7, TDRKH, TDRKH-AS1, TEAD1, TECR, TEDC1, TEN1-CDK3, TENT2, TENT5B, TESK1, TEX11, TEX261, TEX9, TFB2M, TFE3, TFEB, TFF3, TFR2, TGFBR3, TGIF1, TGIF2, THAP11, THAP12,
THAP7, THAP7-AS1, THAP8, THBS4-AS1, THEM4, THOC1, THOC5, THUMPD1, THUMPD3, TIGD4, TIMM17A, TIMM17B, TIMM8B, TIPIN, TK1, TLCD1, TLCD3B, TLE5, TLK1, TLN1, TLN2, TLR1, TLR6, TM2D2, TM2D3,
TM6SF1, TMBIM4, TMBIM6, TMC7, TMCO6, TMED5, TMED8, TMEM106C, TMEM126A, TMEM128, TMEM139, TMEM145, TMEM14A, TMEM167B, TMEM170A, TMEM179B, TMEM18, TMEM183A, TMEM191A, TMEM200A, TMEM209, TMEM214, TMEM220, TMEM234, TMEM242,
TMEM243, TMEM267, TMEM30A-DT, TMEM35B, TMEM38A, TMEM39A, TMEM44, TMEM50B, TMEM69, TMEM70, TMEM87A, TMEM87B, TMEM9, TMOD3, TMPO-AS1, TMPOP2, TMX1, TNFAIP3, TNFRSF10D, TNFRSF25, TNFRSF6B, TNK2, TNPO3, TNRC18, TOB2,
TOM1, TOM1L2, TOMM20, TOMM34, TOMM6, TOP3B, TOR1AIP1, TOR3A, TOR4A, TOX4, TP53, TP53RK, TPD52L1, TPGS2, TPI1P2, TPK1, TPR, TPST2, TPT1, TPX2, TRA2B, TRABD, TRAF6, TRAIP, TRAM1,
TRAPPC2L, TRAPPC3, TRAPPC6A, TRBV5-3, TRBV8-1, TREML3P, TRG-AS1, TRGV7, TRIAP1, TRIB3, TRIM37, TRIM44, TRIM45, TRIM46, TRIM62, TRIM69, TRIR, TRMO, TRMT1, TRMT13, TRMT2A, TRMT44, TRNAU1AP, TRPC4AP, TRPM4,
TSC2, TSEN2, TSEN34, TSEN54, TSFM, TSGA10, TSNAXIP1, TSPAN3, TSSC4, TSSK3, TTC1, TTC19, TTC33, TTC39C, TTF2, TTI2, TTLL3, TTLL4, TTLL6, TUBA1B, TUBB, TUBGCP3, TUBGCP6, TUFT1, TXLNA,
TXLNG, TXN2, TXNDC12, TXNDC9, TXNL1, TYK2, U2AF2, UBA52, UBB, UBC, UBE2B, UBE2H, UBE2I, UBE2I-AS1, UBE2L3, UBE2Q2, UBE2Q2P1, UBE2T, UBE2V1P4, UBE2W, UBE2Z, UBE3D, UBE4B, UBFD1, UBN2,
UBR2, UBR3, UBTF, UBXN1, UBXN2A, UCKL1, UGT2B10, UIMC1, ULK4, UNC13D, UNC50, UPF3A, UQCC2, UQCC3, UQCC4, UQCRB, UQCRC1, URB1, URB2, UROD, USF3, USO1, USP2, USP2-AS1, USP20,
USP21, USP22, USP27X, USP27X-DT, USP3, USP31, USP32, USP34, USP37, USP4, USP42, USP46-DT, USP47, USPL1, UTP23, UTP25, UTP3, UTP6, UTS2B, UXT-AS1, VAC14, VARS1, Vault-3, VAX2, VCPIP1,
VEGFA, VILL, VIPR1, VIRMA, VIRMA-DT, VKORC1, VMA22, VMAC, VMP1, VN1R11P, VN1R20P, VPS11, VPS13C, VPS26A, VPS26C, VPS29, VPS36, VPS37A, VPS4A, VPS50, VPS52, VPS53, VPS8, VPS9D1, VSIG10,
VSIG10L, VSIR, VTA1, VTN, VTRNA1-2, VTRNA2-1, VWA7, WAC, WARS2, WARS2-AS1, WDHD1, WDR18, WDR19, WDR25, WDR36, WDR4, WDR45B, WDR46, WDR5B, WDR5B-DT, WDR62, WDR7, WDR70, WDR82, WDTC1,
WEE2-AS1, WIPF2, WRAP53, WRAP73, WRNIP1, WSCD2, WWC2-AS1, WWP1, WWP2, WWTR1, XKR9, XPO1, XRN2, XRRA1, XTBD1, XXYLT1, XYLB, YARS2, YBEY, YDJC, YIF1B, YIPF5, YIPF7, YKT6, YME1L1,
YOD1, YTHDC1, YWHAG, YWHAZ, Y_RNA, Z93241.1, ZBED5, ZBED5-AS1, ZBED8, ZBED8L, ZBTB12, ZBTB14, ZBTB17, ZBTB33, ZBTB35, ZBTB39, ZBTB41, ZC3H12C, ZC3H12D, ZC3H18, ZC3H7B, ZC3H8, ZC3HC1, ZCCHC4, ZCCHC8,
ZCCHC9, ZDHHC14, ZDHHC17, ZFAND2A, ZFAND2A-DT, ZFAND3, ZFHX2, ZFP64, ZFPL1, ZFYVE19, ZKSCAN2, ZKSCAN4, ZMPSTE24, ZMYM4, ZNF106, ZNF12, ZNF136, ZNF138, ZNF146, ZNF174, ZNF195, ZNF2, ZNF202, ZNF212, ZNF213,
ZNF213-AS1, ZNF219, ZNF22-AS1, ZNF224, ZNF225, ZNF225-AS1, ZNF227, ZNF236, ZNF25, ZNF25-DT, ZNF250, ZNF26, ZNF260, ZNF263, ZNF266, ZNF268, ZNF271P, ZNF274, ZNF280A, ZNF280B, ZNF286A, ZNF3, ZNF300, ZNF318, ZNF35,
ZNF385A, ZNF397, ZNF398, ZNF408, ZNF417, ZNF425, ZNF428, ZNF432, ZNF442, ZNF460, ZNF460-AS1, ZNF474, ZNF475, ZNF484, ZNF493, ZNF510, ZNF514, ZNF521, ZNF530, ZNF543, ZNF554, ZNF557, ZNF561, ZNF561-AS1, ZNF564,
ZNF565, ZNF56P, ZNF576, ZNF582, ZNF582-DT, ZNF585B, ZNF587B, ZNF589, ZNF607, ZNF608, ZNF611, ZNF614, ZNF619, ZNF623, ZNF627, ZNF628, ZNF646, ZNF655, ZNF668, ZNF674, ZNF674-AS1, ZNF689, ZNF691, ZNF691-DT, ZNF692,
ZNF692-DT, ZNF696, ZNF699, ZNF700, ZNF709, ZNF714, ZNF721, ZNF74, ZNF746, ZNF747, ZNF764, ZNF767P, ZNF775, ZNF785, ZNF786, ZNF79, ZNF808, ZNF821, ZNF823, ZNF84, ZNF84-DT, ZNHIT2, ZNHIT6, ZSCAN12, ZSCAN25,
ZSCAN26, ZSCAN29, ZSCAN30, ZSCAN31, ZSCAN32, ZSCAN5A, ZSCAN5A-AS1, ZSWIM7, ZYX, ZZEF1
